Cell type: Goblet cells, Stomach
Species: Homo sapiens
Database: ScType database
Tissue: Stomach

Expressed markers (15):
- CXCL1 (C-X-C motif chemokine ligand 1)
- MUC5AC (mucin 5AC, oligomeric mucus/gel-forming)
- FGF20 (fibroblast growth factor 20)
- IL17C (interleukin 17C)
- FBP2 (fructose-bisphosphatase 2)
- GKN2 (gastrokine 2)
- A4GNT (alpha-1,4-N-acetylglucosaminyltransferase)
- UGT2B15 (UDP glucuronosyltransferase family 2 member B15)
- GKN1 (gastrokine 1)
- MUC6 (mucin 6, oligomeric mucus/gel-forming (gene/pseudogene))
- CXCL5 (C-X-C motif chemokine ligand 5)
- CSF3 (colony stimulating factor 3)
- TFF2 (trefoil factor 2)
- SLC22A8 (solute carrier family 22 member 8)
- CA9 (carbonic anhydrase 9)
